Set: src
Species: Homo sapiens
Database: Harmonizome dataset Phosphosite Textmining Biological Term Annotations
Description: SRC proto-oncogene, non-receptor tyrosine kinase. This gene is highly similar to the v-src gene of Rous sarcoma virus. This proto-oncogene may play a role in the regulation of embryonic development and cell growth. The protein encoded by this gene is a tyrosine-protein kinase whose activity can be inhibited by phosphorylation by c-SRC kinase. Mutations in this gene could be involved in the malignant progression of colon cancer. Two transcript variants encoding the same protein have been found for this gene. [provided by RefSeq, Jul 2008] (NCBI Entrez Gene Database, 6714)
Set type: biological term
Association: protein-biological term associations by occurrence of biological term in abstracts of publications describing phosphosite on protein
Measurement: association by text-mining

Genes (476):
ABL1, ABL2, ACO2, ACP1, ACTN1, ACTN4, ACVR1B, ADAM12, ADAM15, ADAM17, ADK, ADRB2, AFAP1, AFAP1L2, AGTR1, AKT1, ANTXR1, ANTXR2, AP2B1, APP, AR, ARAF, ARAP3, ARHGAP33, ARHGAP5,
ARHGDIA, ARHGDIB, ARHGEF2, ARHGEF7, ARRB1, ARRB2, ATF2, ATM, ATP2B4, AURKA, AURKB, BAD, BAIAP2, BAIAP2L1, BCAR1, BCL2, BCL2L11, BCR, BIK, BLK, BLVRA, BMX, BRAF, BTK, CACNA1C,
CAMK2A, CASP8, CAV1, CAV2, CBL, CBLC, CCDC50, CCDC88A, CCND1, CD163L1, CD19, CD200R1, CD22, CD247, CD28, CD300LF, CD33, CD3E, CD46, CD5, CD79A, CD84, CDC25C, CDC37, CDC42,
CDCP1, CDH1, CDH2, CDH5, CDK1, CDK2, CDK4, CDKN1B, CEACAM3, CFL1, CHEK1, CHRNA7, CLEC1B, CLIC5, CLTC, CORO7, CREB1, CRK, CRKL, CRMP1, CRYAB, CSF1R, CSF2RB, CSF3R, CSK,
CSNK2A1, CSNK2A2, CTLA4, CTNNB1, CTNND1, CTTN, DAB1, DAG1, DAPK1, DAPP1, DBNL, DCBLD2, DCC, DDR1, DDR2, DGKA, DGKK, DLG2, DLG4, DNM1, DNM2, DOK1, DOK2, DVL2, EFNB1,
EFNB2, EGFR, EIF2AK2, EIF2AK3, EIF2S1, EIF4EBP1, ELMO1, EMD, EPHA2, EPHA8, EPHB1, EPHB3, EPOR, ERBB2, ERBB3, ERN1, ESR1, EZR, FBXO5, FES, FGB, FGFR1, FGFR2, FGFR3, FGR,
FHIT, FLOT1, FLOT2, FLRT1, FLT1, FLT3, FOXO1, FOXO3, FYB1, FYN, G3BP1, G6PD, GAB1, GAB2, GABRG2, GAPDH, GHR, GIT1, GIT2, GJA1, GLRB, GNAT1, GP1BB, GRB10, GRB14,
GRB2, GRIA1, GRIA2, GRIN1, GRIN2A, GRIN2B, GRK2, GSK3A, GSK3B, GUCY1B1, H2AX, H3-3A, HAVCR1, HCK, HCLS1, HCN2, HCN4, HNF4A, HNRNPK, HSP90AA1, HSP90AB1, ICAM1, IFNAR1, IGF1R, IGF2BP1,
IKBKB, IKBKG, IL22RA1, IL6ST, IL7R, INPP5D, INPPL1, INSR, IRF3, IRS1, ITCH, ITGB1, ITGB2, ITGB3, ITGB4, ITGB7, ITK, ITPR1, JAK1, JAK2, JUN, JUP, KCNA3, KCNB1, KCNJ1,
KCNJ10, KCNJ3, KCNQ3, KDR, KHDRBS3, KIDINS220, KIR3DL1, KIRREL1, KIT, KRT19, L1CAM, LAIR1, LAT, LATS1, LCK, LCP2, LEPR, LGALS3, LILRB2, LIME1, LIMK1, LMTK1, LPXN, LRP1, LY6G6F,
LY9, LYN, MAP2, MAP2K1, MAP2K3, MAP2K4, MAP2K6, MAP4K1, MAPK1, MAPK14, MAPK15, MAPK3, MAPK7, MAPK8, MAPK9, MAPRE3, MAPT, MARCKS, MBP, MED28, MET, MITF, MIXL1, MMP14, MOS,
MPIG6B, MPL, MPZL1, MSN, MTOR, MTSS1, MYL12B, MYL9, NAGK, NCF1, NCKIPSD, NCOA3, NDFIP2, NDUFV2, NECTIN2, NF2, NFE2L2, NFKBIA, NGEF, NOS2, NOS3, NOX4, NOXA1, NPHS1, NR1I2,
NTRK1, NTRK2, OPRD1, OPRK1, OPRM1, OSMR, P2RX3, P2RX6, PAG1, PAK1, PAK2, PARVA, PDCD6IP, PDGFRA, PDGFRB, PDIA3, PDPK1, PEAK1, PECAM1, PFN1, PGAP3, PIK3R1, PIK3R3, PIN1, PIP5K1C,
PKN1, PLCB3, PLCG1, PLCG2, PLD2, PLSCR1, PPARG, PPP1R12A, PPP2CA, PRKCA, PRKCB, PRKCD, PRKCI, PRKCQ, PRKCZ, PRKD1, PROM1, PSTPIP1, PTEN, PTK2, PTK2B, PTK6, PTPN1, PTPN11, PTPN12,
PTPN22, PTPN5, PTPN6, PTPRA, PTPRB, PTPRC, PTPRE, PTPRH, PTPRJ, PTPRO, PTTG1IP, PVR, PXN, RAC1, RACK1, RAF1, RAPGEF1, RASA1, RASGRF1, RB1, RDX, RELA, RET, RGS16, RHBG,
RHOU, RMDN3, ROCK2, ROR2, RPS6, RPS6KA1, RPS6KA3, RPS6KB1, RPS6KB2, RRAS, SASH3, SCN2A, SCN5A, SDC4, SDCBP, SDHA, SGK1, SH2B2, SH2B3, SH2D2A, SH2D3C, SH3BP2, SH3GL1, SH3GLB1, SH3PXD2A,
SH3PXD2B, SHC1, SIRPA, SIT1, SKAP1, SKAP2, SLAMF1, SLC24A2, SLC25A4, SLC4A1, SLC6A4, SMAD1, SMAD2, SNCA, SNCB, SORBS1, SPRY2, SPTAN1, SRC, SRCIN1, SSBP3, SSTR2, STAP2, STAT1, STAT3,
STAT5A, STAT5B, STK3, STK4, SYK, SYN1, SYNJ2, SYP, TERT, TFRC, TGFBR2, THOC5, TIAM1, TLR3, TLR4, TNIP1, TNK2, TNNI3, TNS3, TOM1L1, TP53, TP73, TRIM28, TRIO, TRIP10,
TRIP6, TRPC3, TRPC4, TRPV1, TRPV4, TRPV6, TSC2, TXK, UGT2B7, UNC5C, USP8, VASP, VAV1, VAV2, VAV3, VCL, VIL1, WAS, WASF1, WASL, WNK2, WNK4, WWOX, YAP1, YES1,
ZAP70
